Gene list: MP_FLAT_FACE
Species: Mus musculus
Database: MSigDB 2026.2.Mm, Mammalian Phenotype Ontology
Description: the appearance of a flattened surface outline or contour of a normally rounded face of an organism
Exact source: MP:0012175

Members (7):
- Ctsa (cathepsin A)
- Hapln1 (hyaluronan and proteoglycan link protein 1)
- Hspg2 (perlecan (heparan sulfate proteoglycan 2))
- Sfn (stratifin)
- Ski (ski proto-oncogene)
- Tmco1 (transmembrane and coiled-coil domains 1)
- Vdr (vitamin D (1,25-dihydroxyvitamin D3) receptor)
